peptide-methionine (S)-S-oxide reductase activity (GO:0008113)
Homo sapiens, miEAA, GO Annotations indirect mature

microRNAs (1):
- hsa-miR-124-3p
